Relations of Homo sapiens BRPF1 in curated interaction databases, through Pathway Commons

BRPF1 interacts with AGR2 (BioGRID) [PMID 30575818]; ARRB1 (IntAct/BioGRID) [PMID 28514442, 33961781]; ARRB2 (IntAct/BioGRID) [PMID 28514442, 33961781]; ASXL2 (BioGRID) [PMID 18469222, 18794358, 19001415, 24981860]; BRD1 (BioGRID) [PMID 24981860]; BRD2 (IntAct/BioGRID) [PMID 26496610]; BRPF3 (BioGRID) [PMID 24981860, 31753913]; CDC73 (IntAct/BioGRID) [PMID 26496610]; CDCA7L (IntAct/BioGRID) [PMID 32296183]; CENPA (BioGRID) [PMID 34079125]; CEP63 (IntAct/BioGRID) [PMID 32296183]; CEP70 (IntAct/BioGRID) [PMID 32296183]; COIL (BioGRID) [PMID 34079125]; CSNK2A2 (BioGRID) [PMID 24981860]; CSNK2B (BioGRID) [PMID 35271311]; DDX23 (BioGRID) [PMID 34079125]; DOT1L (BioGRID) [PMID 35850772]; DYNLT1 (BioGRID) [PMID 28718761]; ESR2 (BioGRID) [PMID 29509190]; FHIP2A (IntAct) [PMID 34882091]; GTF2H1 (IntAct/BioGRID) [PMID 20211142]; H2AC11 (IntAct) [PMID 25281266]; H2AC13 (IntAct) [PMID 25281266]; H2AC15 (IntAct) [PMID 25281266]; H2AC16 (IntAct) [PMID 25281266].
BRPF1 interacts with H2AC17 (IntAct) [PMID 25281266]; H2BC10 (BioGRID) [PMID 34079125]; H2BC17 (BioGRID) [PMID 24981860]; H2BC21 (BioGRID) [PMID 35271311]; H2BC4 (BioGRID) [PMID 34079125]; H2BC6 (BioGRID) [PMID 34079125]; H2BC7 (BioGRID) [PMID 34079125]; H2BC8 (BioGRID) [PMID 34079125]; H3-3A (BioGRID) [PMID 36089195]; H3-3B (BioGRID) [PMID 36089195]; H3C1 (BioGRID) [PMID 20400950, 36089195]; H3C10 (BioGRID) [PMID 20400950, 36089195]; H3C11 (BioGRID) [PMID 20400950, 36089195]; H3C12 (BioGRID) [PMID 20400950, 36089195]; H3C13 (BioGRID) [PMID 21720545]; H3C14 (BioGRID) [PMID 21720545]; H3C15 (BioGRID) [PMID 21720545]; H3C2 (BioGRID) [PMID 20400950, 36089195]; H3C3 (BioGRID) [PMID 20400950, 36089195]; H3C4 (BioGRID) [PMID 20400950, 36089195]; H3C6 (BioGRID) [PMID 20400950, 36089195]; H3C7 (BioGRID) [PMID 20400950, 36089195]; H3C8 (BioGRID) [PMID 20400950, 36089195]; H4C1 (IntAct) [PMID 25281266]; H4C11 (IntAct) [PMID 25281266].
BRPF1 interacts with H4C12 (IntAct) [PMID 25281266]; H4C13 (IntAct) [PMID 25281266]; H4C14 (IntAct) [PMID 25281266]; H4C15 (IntAct) [PMID 25281266]; H4C16 (IntAct) [PMID 25281266]; H4C2 (IntAct) [PMID 25281266]; H4C3 (IntAct) [PMID 25281266]; H4C4 (IntAct) [PMID 25281266]; H4C5 (IntAct) [PMID 25281266]; H4C6 (IntAct) [PMID 25281266]; H4C8 (IntAct) [PMID 25281266]; H4C9 (IntAct) [PMID 25281266]; HBP1 (BioGRID) [PMID 29911972]; HMGN5 (BioGRID) [PMID 35271311]; HOOK1 (BioGRID) [PMID 28718761]; HOOK3 (BioGRID) [PMID 28718761]; HRG (BioGRID) [PMID 24981860]; ING4 (IntAct/BioGRID) [PMID 24981860, 26496610]; ING5 (IntAct/BioGRID) [PMID 16387653, 18794358, 24981860, 32296183, 33961781]; JADE1 (BioGRID) [PMID 24981860]; JADE2 (BioGRID) [PMID 24981860]; JADE3 (BioGRID) [PMID 24981860]; KAT6A (BioGRID) [PMID 18469222, 18794358, 19001415, 24981860]; KAT6B (BioGRID) [PMID 24981860]; KAT7 (BioGRID) [PMID 24981860, 27270040].
BRPF1 interacts with KIAA0753 (IntAct/BioGRID) [PMID 32296183]; KIF11 (IntAct/BioGRID) [PMID 26496610]; KIF2C (IntAct/BioGRID) [PMID 26496610]; MEAF6 (IntAct/BioGRID) [PMID 18794358, 24981860, 28514442, 33961781]; MEN1 (BioGRID) [PMID 35850772]; MOB2 (BioGRID) [PMID 37536630]; MPHOSPH8 (IntAct/BioGRID) [PMID 26496610]; MYC (IntAct/BioGRID) [PMID 26496610]; NECAB1 (IntAct/BioGRID) [PMID 32296183]; NFE2L2 (IntAct/BioGRID) [PMID 32911434]; NUCKS1 (BioGRID) [PMID 35271311]; NUMA1 (BioGRID) [PMID 35271311]; PBXIP1 (IntAct/BioGRID) [PMID 20211142]; PIP4K2A (IntAct/BioGRID) [PMID 28514442, 33961781]; PLCD4 (BioGRID) [PMID 33961781]; POLR1G (BioGRID) [PMID 34079125]; RIGI (BioGRID) [PMID 32513696]; SSRP1 (BioGRID) [PMID 35271311]; STAU1 (BioGRID) [PMID 36232890]; SYT2 (BioGRID) [PMID 33961781]; TAF1 (BioGRID) [PMID 31753913]; TOP1 (BioGRID) [PMID 35271311]; TRIM24 (BioGRID) [PMID 31753913]; USHBP1 (IntAct/BioGRID) [PMID 32296183]; USP20 (BioGRID) [PMID 32296183].
BRPF1 interacts with USP35 (BioGRID) [PMID 36357379]; USP7 (BioGRID) [PMID 36243803]; VIRMA (BioGRID) [PMID 29507755]; XRCC1 (IntAct/BioGRID) [PMID 26496610]; XRCC5 (IntAct/BioGRID) [PMID 26496610]; ZMYND8 (BioGRID) [PMID 31753913]; ZNF330 (BioGRID) [PMID 34079125].
BRPF1 is in a complex with ING5 (IntAct/CORUM) [PMID 14681455, 16387653, 18794358, 24633655]; KAT6A (IntAct/CORUM) [PMID 14681455, 16387653, 18794358, 24633655]; KAT6B (IntAct/CORUM) [PMID 14681455, 16387653, 18794358]; MEAF6 (IntAct/CORUM) [PMID 14681455, 16387653, 18794358, 24633655].